# Hippocampal sclerosis

Organism: Homo sapiens
Source: DisGeNET, all sources
Class: Disease or Syndrome

Score 0.1 to 0.3 (1):
- TARDBP (TAR DNA binding protein)

Score below 0.1, mostly text-mined (83):
GRN, ABCC9, APOE, GFAP, TMEM106B, C9orf72, TNF, BDNF, TSPO, GABBR1, GRIN1, IL1B, RELN, MED23, ADK, ALB, ANXA1, AQP1, AQP4, HCN2, BRAF, CASP3, CD34, CD68, CDK5,
CHRM3, CHRNB2, CCR5, CSF2, DCX, GJA1, GLUL, GRIA1, GRIK1, GRIN2A, HLA-DQA1, HRES1, IGFALS, IL10, KCNC3, KLK1, LAMC2, LCN2, SMAD3, MAP2, ABCC1, NFKB1, NPY2R, PRDX1, PDYN,
SCN1A, CCL2, CCL4, SLC16A1, SOD1, SOX2, TAC1, TGFB1, TGFBR2, TNFRSF1A, VEGFA, CDK5R1, DEPDC5, MVP, KCNMB2, TPPP, PADI4, SMUG1, CNTNAP2, RBFOX1, TMED9, NDE1, PAG1, SLC12A5, WNK3,
DHX40, MINDY4, HCN1, MIR134, MIR195, MIR204, CCR2, C20orf181

UMLS: C1504404
